rhombomere boundary formation
Danio rerio, FishEnrichr library Phenotype GeneRIF

Set type: genes linked to the term through PubMed papers that mention both

Genes (20):
cyp26b1 efnb2a epha4a etv5b fgf20a fgf3 fgf8a gbx1 gbx2 hdac1 hnf1ba irx7 med12 notch1a notch3 rasgef1ba sema4d tshz1 zic1 zic4
